Disease: autosomal dominant nonsyndromic deafness 75
Species: Caenorhabditis elegans
Database: Alliance of Genome Resources disease annotations
Description: An autosomal dominant nonsyndromic deafness that has material basis in heterozygous mutation in the TRRAP gene on chromosome 7q22.1.
Identifier: DOID:0112166
Synonyms: autosomal dominant deafness 75; DFNA75; HEARING LOSS, AUTOSOMAL DOMINANT 75
Parent terms: is a autosomal dominant nonsyndromic deafness
Evidence codes: IEA electronic annotation

Associated genes (1):
- trr-1 (Transcription-associated protein 1): implicated via orthology, IEA based on TRRAP (Hsa)
